Organism: Homo sapiens
Source: ChEA3, Enrichr query co-occurrence library
Content: the 300 genes that most often appear with the factor in gene lists submitted for enrichment analysis

Co-occurring genes (299):
ETV5, DUSP6, AURKB, SPRY4, EGR1, BHLHE40, CCND1, FOSL1, DUSP4, HOOK2, PHLDA1, FOS, LRIG1, PXDN, RRM2, GDF15, EPHA2, CXXC1, MYC, DUSP5, NCOA3, MYBL2, HMGA1, SERPINE1, ETV1,
TNC, LIF, CCN2, HMGA2, IER3, SERPINE2, HBEGF, PLAUR, JUN, SOX9, PLAU, FOXM1, THBS1, SLC7A5, SPRY2, TINAGL1, TOP2A, UPP1, CD44, TGFBI, DDIT4, ID1, FANCA, PLK1, PMAIP1,
TNFRSF12A, SLCO4A1, LRP8, CDK1, CDC20, VSIG2, CDKN1A, UBE2C, BIRC5, EMP1, SLC7A11, CCN1, CDC6, FST, PSAT1, DDR2, CDCA7, CCNB1, COL1A1, MAFF, TRIB3, CCNA2, KIF2C, SPRY1, MT2A,
ERRFI1, TK1, SGK1, SERPINB8, VCAN, INHBA, ENC1, TPX2, FN1, MKI67, PBK, TGM2, GATD3, LOXL2, STC2, IGFBP3, CHEK2, PMEPA1, UHRF1, VEGFA, ATF3, PRDM1, FGFR1, PTP4A3, TIMP1,
ANLN, IGFBP2, MCM10, SLC2A1, LMNB1, DLEC1, AURKA, CENPF, SMIM29, PTGS2, PGF, JUNB, HOOK1, SOX4, NT5E, FHL2, FSCN1, TUBB2B, ASNS, CCL2, PLK2, DLGAP5, CNTN1, LEF1, MYCN,
KRT18, CDCA8, ID3, MLF2, ITM2C, MCM5, SLC2A3, BUB1B, CCNB2, CELSR1, LAMC2, ETS1, PIMREG, MCM7, KLF4, DPYSL2, EXO1, SLC20A1, GJA1, GPRC5A, TM4SF1, RGS16, MTHFD2, ECT2, DUSP12,
MYB, DTL, CXCL10, ASPM, PKN1, SFRP1, CYP1B1, HMMR, NR4A1, NUF2, SULF2, PRNP, KRT8, TRIP13, KIF20A, PRC1, CKB, SPHK1, F2RL1, CLU, CDCA5, PLAT, NES, ID2, HELLS,
CDC45, ANGPTL4, LGALS1, MELK, RUNX1, IGFBP4, CSTB, POLR1G, ADM, GTSE1, CDT1, KCNN4, NELL2, BCAT1, HMOX1, SLC29A1, TUBB6, ALDH1A3, CD9, KIF11, GFPT2, TRIB1, MAD2L1, TTK, E2F7,
ADAMTS1, EPAS1, PHLDA2, STC1, BUB1, POLR1B, CEP55, PRKCSH, FADS1, ASS1, FOSL2, FZD9, CDC25A, SOCS3, NDRG1, COL5A1, TRIB2, MCM3, SDC4, KLF6, MDK, CDK6, COL4A1, NQO1, BRCA1,
MMP14, FJX1, CA2, PDGFA, E2F8, SLC16A3, SLC25A21, ITGA2, CEBPB, DPYSL3, CDCA3, AXL, PSRC1, CENPE, PHGDH, BCL3, MTHFD1L, MCM6, TXNIP, TIMP3, REXO2, TUBB3, PCDHB16, KIF23, EGR2,
CCND2, CDH15, SDC1, CHAC1, CENPA, ITGA6, CAV1, ANXA1, HEY1, TEAD4, FXYD5, ARL4C, COL18A1, ADORA2B, CPA4, SOAT2, TNFRSF21, JAG1, HSPB1, UBASH3B, TGIF1, DHRS3, PLPPR3, KIF4A, ITGA3,
TAGLN2, VIM, CLDN1, ACTN1, MELTF, ITGA5, SPARC, EZH2, BMP4, MICAL2, IFITM1, LGALS3, S100A6, TGFB2, LAMB3, FOSB, AKAP12, MCAM, DNPEP, PRSS23, ADGRG1, COL4A2, TPM1, ITGB4

Transcription factor: ETV4 (ETS variant transcription factor 4)
